Compounds and their targets, DrugCentral
Organism: Homo sapiens
Each line gives the genes, then the name.

CYP1A2 (pIC50 5.398; enzyme) -> altretamine
CYP1A2 (pIC50 5.699; enzyme) -> artemisinin
CYP1A2 (pKi 4.097; enzyme) -> pefloxacin
CYP27B1 (enzyme); VDR (agonist; mechanism of action; nuclear hormone receptor); CYP2R1 (enzyme) -> ergocalciferol
CYP2B6 (inhibitor; pKi 5.32; enzyme) -> thiotepa
CYP2C19 (pIC50 5.12; enzyme) -> thiamphenicol
CYP2C19 (pIC50 6.042; enzyme); PRMT1 (pIC50 4.12; enzyme) -> fluorescein
CYP2C9 (pIC50 6.699; enzyme) -> sulfaphenazole
CYP2D6 (pIC50 6.699; enzyme); ACHE (inhibitor; mechanism of action; pIC50 9.37; enzyme); BCHE (pKi 5.3; enzyme) -> physostigmine
CYP2D6 (pIC50 7.3; enzyme); GLRA1 (pEC50 6.49; ion channel); CASR (positive allosteric modulator; mechanism of action; pEC50 7.7; gpcr) -> cinacalcet
CYP2D6 (pIC50 7; enzyme); KCNK3 (blocker; mechanism of action; ion channel); KCNK9 (blocker; mechanism of action; ion channel) -> doxapram
CYP2E1 (pIC50 4.959; enzyme) -> carbon tetrachloride
CYP3A4 (enzyme); CYP8B1 (pIC50 5.42; enzyme) -> posaconazole
CYP3A4 (enzyme); TACR1 (antagonist; mechanism of action; pKi 10.7; gpcr); TACR3 (pKi 6.34; gpcr) -> aprepitant
CYP3A4 (inhibitor; pIC50 4.76; enzyme); NR1I2 (nuclear hormone receptor) -> efavirenz
CYP3A4 (inhibitor; pKi 7.8; enzyme) -> troleandomycin
CYP3A4 (pIC50 4.25; enzyme) -> chloramphenicol
CYP3A4 (pIC50 5.31; enzyme); MPO (pIC50 5.33; enzyme); CYP3A5 (pIC50 4.96; enzyme) -> isoniazid
CYP3A4 (pIC50 5.52; enzyme) -> piperonyl butoxide
CYP3A4 (pIC50 5.68; enzyme) -> cyclophosphamide
CYP3A4 (pIC50 6.097; enzyme); CYP11B2 (pIC50 7.38; enzyme); CYP11B1 (inhibitor; mechanism of action; pIC50 7.84; enzyme) -> metyrapone
CYP3A4 (pIC50 6.89; enzyme); CA2 (pIC50 5.77; enzyme); CYP3A5 (pIC50 4.89; enzyme) -> pyrazinamide
CYP3A4 (pIC50 6; enzyme); TBXAS1 (pIC50 5.172; enzyme); CTSD (pIC50 4.82; enzyme) -> amprenavir
CYP3A4 (pIC50 7; enzyme) -> climbazole
CYP3A4 (pKm 4.607; enzyme) -> vindesine
CYP3A4 (pKm 4.61; enzyme); ABCB1 (pKm 5.678; transporter); REN (inhibitor; mechanism of action; pIC50 9.22; enzyme) -> aliskiren
CYP51A1 (pIC50 4.3; enzyme); SLC22A1 (pIC50 5.14; transporter) -> griseofulvin
CYSLTR1 (antagonist; mechanism of action; gpcr) -> cinalukast
CYSLTR1 (gpcr); GPR35 (agonist; pEC50 6.013; gpcr) -> nedocromil
DAO (pIC50 5; enzyme) -> ceftriaxone
DAO (pKi 5.7; enzyme); NAPRT (pKi 8.72; enzyme) -> benzoic acid
DCK (kinase) -> lamivudine
DCK (kinase) -> zalcitabine
DCK (kinase); PDE4A (pIC50 5.441; enzyme) -> cladribine
DGAT1 (inhibitor; mechanism of action; enzyme) -> icosapent ethyl
DHFR (inhibitor; mechanism of action; pIC50 4.93; enzyme) -> aminopterin
DHFR (inhibitor; mechanism of action; pIC50 8.36; enzyme); FPGS (enzyme) -> edatrexate
DHFR (pIC50 4.74; enzyme) -> sulfacetamide
DHFR (pIC50 4.74; enzyme) -> gentamicin
DHFR (pKi 6.11; enzyme) -> iclaprim
